POLRMT (Homo sapiens): relations recorded in curated interaction databases

POLRMT interacts with AARS2 (BioGRID) [PMID 34079125]; ACAD9 (BioGRID) [PMID 32877691]; AFG1L (BIND) [PMID 16079853]; AK4 (BioGRID) [PMID 33961781]; AKAP1 (BioGRID) [PMID 34079125]; AKAP12 (BIND) [PMID 16079853]; ALDH8A1 (BIND) [PMID 16079853]; AMACR (BioGRID) [PMID 33961781]; ANLN (BioGRID) [PMID 31586073]; APBA1 (BioGRID) [PMID 33961781]; APOBEC3C (BioGRID) [PMID 33961781]; ATAD3A (IntAct) [PMID 22453275]; ATP5F1B (IntAct) [PMID 28892042]; AUH (BioGRID) [PMID 32877691]; BEND3 (BioGRID) [PMID 33961781]; BIRC3 (BioGRID) [PMID 30948266]; BRD1 (BioGRID) [PMID 31753913]; BRD2 (BIND) [PMID 16079853]; BTF3 (BioGRID) [PMID 33644029]; C10orf88 (BioGRID) [PMID 33961781]; C1QBP (IntAct/BioGRID) [PMID 28892042, 32877691]; CACNG5 (IntAct/BioGRID) [PMID 28514442, 33961781]; CAGE1 (BIND) [PMID 16079853]; CALM1 (BioGRID) [PMID 33961781]; CALM2 (BioGRID) [PMID 33961781].
POLRMT interacts with CALM3 (BioGRID) [PMID 33961781]; CCN2 (BIND) [PMID 16079853]; CD6 (BioGRID) [PMID 33961781]; CDC14A (BioGRID) [PMID 28675297]; CDKN1A (BIND) [PMID 16079853]; CFTR (IntAct) [PMID 36012204]; CGAS (BIND) [PMID 16079853]; CHCHD2 (BioGRID) [PMID 27499296]; CISD3 (BioGRID) [PMID 27499296]; CITED2 (BIND) [PMID 16079853]; CLEC11A (IntAct/BioGRID) [PMID 26186194, 28514442, 33961781]; CLPP (BioGRID) [PMID 31056398, 32628020]; CNR1 (BIND) [PMID 16079853]; COX4I1 (BioGRID) [PMID 34079125]; COX8A (BioGRID) [PMID 34079125]; CS (BioGRID) [PMID 32877691, 34079125]; CSAG2 (IntAct) [PMID 32761762]; CSAG3 (IntAct) [PMID 32761762]; CTCF (IntAct/BioGRID) [PMID 34591612]; CUL3 (IntAct/BioGRID) [PMID 21145461, 35563538]; DDB1 (BioGRID) [PMID 35271311]; DDRGK1 (BioGRID) [PMID 32807901]; DDX28 (IntAct/BioGRID) [PMID 28892042, 32877691]; DHX30 (BioGRID) [PMID 32877691]; DHX32 (IntAct/BioGRID) [PMID 28514442, 33961781].
POLRMT interacts with DLAT (IntAct) [PMID 28892042]; DLD (IntAct) [PMID 28892042]; DLST (IntAct) [PMID 28892042]; DOT1L (BioGRID) [PMID 35850772]; DYRK2 (IntAct) [PMID 32707033]; EEF1A1 (BIND) [PMID 16079853]; EIF3E (IntAct/BioGRID) [PMID 26496610]; EMD (BioGRID) [PMID 34079125]; ERAL1 (IntAct/BioGRID) [PMID 28892042, 33961781]; ERP29 (IntAct/BioGRID) [PMID 30021884]; ESR1 (IntAct/BioGRID) [PMID 31527615]; ESR2 (BioGRID) [PMID 29509190]; EXD2 (BioGRID) [PMID 32877691]; EZR (BIND) [PMID 16079853]; FAHD1 (BioGRID) [PMID 33961781]; FASTKD2 (IntAct/BioGRID) [PMID 28892042, 32877691]; FASTKD3 (IntAct) [PMID 20869947]; FASTKD5 (BioGRID) [PMID 32877691]; FAXC (BioGRID) [PMID 33961781]; FBLN5 (BioGRID) [PMID 33961781]; FBXW7 (BioGRID) [PMID 33658012]; FEZ1 (BioGRID) [PMID 33961781]; FGFBP1 (BioGRID) [PMID 33961781]; FGFR1 (IntAct/BioGRID) [PMID 31980649]; FHIP2B (IntAct) [PMID 34882091].
POLRMT interacts with FOXO3 (BIND) [PMID 16079853]; FOXP4 (BIND) [PMID 16079853]; FOXQ1 (IntAct/BioGRID) [PMID 25609649]; GABRA1 (BioGRID) [PMID 36030824]; GATD3 (BioGRID) [PMID 32877691]; GFM1 (BioGRID) [PMID 32877691]; GJA1 (BIND) [PMID 16079853]; GLDC (BioGRID) [PMID 34244482]; GRB10 (IntAct/BioGRID) [PMID 31980649]; GRHL1 (IntAct) [PMID 35013237]; GRN (BioGRID) [PMID 33961781]; GRSF1 (BioGRID) [PMID 29395067, 32877691]; GRWD1 (BioGRID) [PMID 29991511]; H2AC6 (BIND) [PMID 16079853]; H2BC11 (BIND) [PMID 16079853]; H2BC13 (BIND) [PMID 16079853]; H2BC3 (BioGRID) [PMID 27248496]; HADHA (IntAct) [PMID 28892042]; HDAC1 (BioGRID) [PMID 34709266]; HDGF (IntAct/BioGRID) [PMID 21907836]; HECW2 (BioGRID) [PMID 24163370]; HEXIM1 (BioGRID) [PMID 29845934]; HHIPL1 (BioGRID) [PMID 33961781]; HIF1A (BioGRID) [PMID 27320910]; HLA-A (BIND) [PMID 16079853].
POLRMT interacts with HNF4A (BIND) [PMID 14988562]; HSCB (BioGRID) [PMID 33957083]; HSPA5 (IntAct) [PMID 28892042]; HSPA9 (IntAct) [PMID 28892042]; HSPD1 (IntAct) [PMID 28892042]; IMMP2L (IntAct/BioGRID) [PMID 31617661]; ITPR3 (BIND) [PMID 16079853]; JUN (IntAct) [PMID 25609649]; KBTBD7 (IntAct/BioGRID) [PMID 20562859]; KCNA4 (BioGRID) [PMID 33961781]; KCTD17 (IntAct/BioGRID) [PMID 26186194, 28514442, 33961781]; KCTD6 (BioGRID) [PMID 33961781]; KDM1A (BioGRID) [PMID 34709266]; KIF14 (BioGRID) [PMID 31586073]; KIF20A (BioGRID) [PMID 31586073]; KLHL22 (BioGRID) [PMID 33961781]; LAMA4 (BIND) [PMID 16079853]; LARP7 (BioGRID) [PMID 29845934]; LATS2 (IntAct/BioGRID) [PMID 32707033]; LDHD (IntAct/BioGRID) [PMID 26496610]; LDLRAD1 (BioGRID) [PMID 33961781]; LGR4 (BioGRID) [PMID 33961781]; LRPPRC (IntAct/BioGRID) [PMID 28892042, 32877691]; LRRK2 (IntAct) [PMID 31046837]; LTBR (IntAct/BioGRID) [PMID 26186194, 28514442, 33961781].
POLRMT interacts with MAGEB2 (BioGRID) [PMID 33961781]; MALSU1 (IntAct) [PMID 28892042]; MAP1LC3B (BioGRID) [PMID 33545068]; MAP3K14 (IntAct/BioGRID) [PMID 32707033]; MAP3K7 (BIND) [PMID 16079853]; MAST1 (IntAct/BioGRID) [PMID 32707033]; MCAT (IntAct) [PMID 28892042]; MCUR1 (BioGRID) [PMID 32877691]; MDFI (BIND) [PMID 16079853]; MDH2 (BioGRID) [PMID 32877691]; ME1 (BIND) [PMID 16079853]; MEN1 (BioGRID) [PMID 35850772]; MEPCE (BioGRID) [PMID 29845934]; METTL15 (BioGRID) [PMID 32877691]; METTL17 (BioGRID) [PMID 32877691]; MEX3C (BioGRID) [PMID 26471122]; MIEF1 (IntAct) [PMID 28892042]; MRM3 (IntAct) [PMID 28892042]; MRPL11 (BioGRID) [PMID 32877691]; MRPL12 (IntAct/DIP/BioGRID) [PMID 22003127, 28514442, 33961781]; MRPL58 (IntAct/BioGRID) [PMID 20186120, 32877691]; MRPS12 (BioGRID) [PMID 32877691]; MRPS17 (BioGRID) [PMID 33961781]; MRPS2 (BioGRID) [PMID 33961781]; MRPS23 (BioGRID) [PMID 33961781].
POLRMT interacts with MRPS24 (BioGRID) [PMID 33961781]; MRPS25 (BioGRID) [PMID 33961781]; MRPS26 (BioGRID) [PMID 32877691]; MRRF (BioGRID) [PMID 32877691]; MTERF3 (IntAct/BioGRID) [PMID 28892042, 32877691]; MTERF4 (IntAct) [PMID 28892042]; MTG1 (BioGRID) [PMID 32877691]; MTG2 (IntAct/BioGRID) [PMID 28892042, 32877691]; MTIF2 (BioGRID) [PMID 32877691]; MTIF3 (BioGRID) [PMID 32877691]; MTO1 (BIND) [PMID 16079853]; MTRES1 (BioGRID) [PMID 32877691]; MTRF1 (BioGRID) [PMID 32877691]; MTRF1L (BioGRID) [PMID 32877691]; MTRFR (BioGRID) [PMID 32877691]; MYC (BioGRID) [PMID 29467282]; NDUFAB1 (IntAct) [PMID 28892042]; NELL1 (IntAct/BioGRID) [PMID 28514442, 33961781]; NELL2 (IntAct/BioGRID) [PMID 28514442, 33961781]; NES (IntAct/BioGRID) [PMID 26496610]; NFKB2 (IntAct) [PMID 14743216]; NFKBIA (IntAct/BioGRID) [PMID 14743216, 26186194, 28514442, 32912968, 33961781]; NOA1 (IntAct) [PMID 28892042]; NOTCH2 (BioGRID) [PMID 33961781]; NPM1 (BioGRID) [PMID 35271311].
POLRMT interacts with NSUN4 (IntAct) [PMID 28892042]; NTRK1 (BioGRID) [PMID 25921289]; NUP35 (BioGRID) [PMID 32344865]; OGDH (IntAct) [PMID 28892042]; OSTM1 (BIND) [PMID 16079853]; OXLD1 (BioGRID) [PMID 26186194]; P4HA1 (BioGRID) [PMID 33961781]; PDE10A (BIND) [PMID 16079853]; PDHA1 (IntAct/BioGRID) [PMID 28892042, 34079125]; PDHB (IntAct) [PMID 28892042]; PDK1 (IntAct) [PMID 28892042]; PDK2 (IntAct) [PMID 28892042]; PDK3 (IntAct) [PMID 28892042]; PDPK1 (IntAct/BioGRID) [PMID 31980649]; PHF21A (BioGRID) [PMID 34709266]; PLEKHA4 (BioGRID) [PMID 31091453]; PMPCA (BioGRID) [PMID 32877691]; PMPCB (BioGRID) [PMID 32877691]; PNMA2 (BioGRID) [PMID 33961781]; PPP6C (BioGRID) [PMID 33961781]; PPP6R2 (IntAct/BioGRID) [PMID 28514442, 33961781]; PRICKLE4 (BIND) [PMID 16079853]; PRKCI (IntAct/BioGRID) [PMID 31980649]; PRKCZ (IntAct/BioGRID) [PMID 31980649]; PRKRA (BioGRID) [PMID 33961781].
POLRMT interacts with PTCD1 (IntAct) [PMID 28892042]; PTX3 (BioGRID) [PMID 33961781]; PURG (BioGRID) [PMID 33961781]; RAB5A (IntAct/BioGRID) [PMID 31980649]; RARA (BioGRID) [PMID 35271311]; RC3H1 (BioGRID) [PMID 30209976]; RC3H2 (BioGRID) [PMID 30209976]; RCOR1 (BioGRID) [PMID 34709266]; RECQL4 (BioGRID) [PMID 29229926]; RHOA (BioGRID) [PMID 31871319]; RHOG (BioGRID) [PMID 31871319]; RHOJ (BioGRID) [PMID 31871319]; RIOK1 (BIND) [PMID 16079853]; RNF14 (BioGRID) [PMID 33961781]; RNGTT (BIND) [PMID 16079853]; RPL10 (IntAct/BioGRID) [PMID 26496610]; RPL13 (BioGRID) [PMID 33961781]; RPL39 (BIND) [PMID 16079853]; RPL4 (BioGRID) [PMID 33961781]; RPS6 (IntAct/BioGRID) [PMID 29568061]; RPUSD4 (BioGRID) [PMID 32877691]; S100A2 (BioGRID) [PMID 33961781]; SCARB2 (IntAct/BioGRID) [PMID 30833792]; SEC63 (BIND) [PMID 16079853]; SGK1 (BIND) [PMID 16079853].
POLRMT interacts with SIRT6 (BioGRID) [PMID 34244565]; SIRT7 (BioGRID) [PMID 22586326]; SKAP1 (BioGRID) [PMID 26186194]; SLIRP (IntAct/BioGRID) [PMID 28892042, 32877691]; SNRNP70 (BioGRID) [PMID 29802200]; SNX3 (BIND) [PMID 16079853]; SQSTM1 (BioGRID) [PMID 30581152]; SRPK2 (IntAct/BioGRID) [PMID 32707033]; SRPK3 (IntAct/BioGRID) [PMID 32707033]; SSBP1 (BioGRID) [PMID 32877691]; STAU1 (BioGRID) [PMID 30948266]; SURF6 (BioGRID) [PMID 33961781]; SYK (IntAct/BioGRID) [PMID 32707033]; TACO1 (BioGRID) [PMID 32877691]; TARDBP (BioGRID) [PMID 20020773]; TAX1BP1 (BioGRID) [PMID 33545068]; TBRG4 (BioGRID) [PMID 32877691]; TEFM (IntAct/BioGRID) [PMID 21278163, 32877691]; TFAM (IntAct/BioGRID) [PMID 21278163, 29149603, 32877691]; TFB1M (IntAct/BioGRID/HPRD) [PMID 12068295, 12897151, 28892042]; TFB2M (IntAct/DIP/HPRD) [PMID 12068295, 21278163, 22003127, 29149603]; TFEB (BIND) [PMID 16079853]; TIPARP (BioGRID) [PMID 35439318]; TNF (BIND) [PMID 16079853]; TNFAIP3 (BIND) [PMID 16079853].
POLRMT interacts with TOP3B (BioGRID) [PMID 35748872]; TP53 (IntAct/BioGRID) [PMID 25609649]; TRAP1 (BioGRID) [PMID 34079125]; TRERF1 (BIND) [PMID 16079853]; TRIM10 (IntAct/BioGRID) [PMID 26186194, 28514442, 33961781]; TRIM28 (BioGRID) [PMID 29955894]; TRIM67 (BioGRID) [PMID 36215168]; TRMT61B (IntAct/BioGRID) [PMID 29568061]; TRUB2 (BioGRID) [PMID 32877691]; TSFM (BioGRID) [PMID 32877691]; TUFM (BioGRID) [PMID 32877691]; UFL1 (BioGRID) [PMID 32807901]; ULBP3 (BIND) [PMID 16079853]; VWCE (IntAct/BioGRID) [PMID 28514442, 33961781]; WRNIP1 (BIND) [PMID 16079853]; YARS2 (IntAct/BioGRID) [PMID 28892042, 33961781]; YBX1 (IntAct) [PMID 28892042]; ZFYVE1 (BioGRID) [PMID 33499712]; ZNF467 (BioGRID) [PMID 33961781]; ZNF574 (BioGRID) [PMID 33961781]; ZNF668 (BioGRID) [PMID 33961781]; ZNF746 (BioGRID) [PMID 25315684]; ZRANB1 (BioGRID) [PMID 33853758, 35944360].
POLRMT is in a complex with TFAM (IntAct) [PMID 14681455, 29149603]; TFB2M (IntAct) [PMID 14681455, 29149603].